Compound: maltotriose
Species: Homo sapiens
Database: DSigDB
Evidence: text mining of abstracts

Genes named with it (180):
- ABCA1: PMID 21912854, 24340011, 23010818, 24857920, 21941373, 19653192
- ABO: PMID 21948103, 21874652, 21107457, 24146880, 20123715, 21351089
- ACKR5: PMID 25070035, 23658890, 21723314, 22733825, 24680904, 20353036
- ACSBG2: PMID 21762773, 24159339, 20886035, 24508828, 24229406, 24229406
- ADRA1A: PMID 20586114, 19962782, 19959475, 20356820, 20067629, 20358285
- AFP: PMID 22561245, 24927126, 23622526, 19904744, 21906357, 20348404
- AKR1B1: PMID 24011194, 24782837, 22993077, 24471993, 20467251, 24099638
- ALB: PMID 22280485, 23114780, 21798726, 24299810, 24594592, 20184360
- ALKBH1: PMID 19874459, 22812428, 22849435, 22407244, 20123715, 21625510
- ALYREF: PMID 23782694, 22391735, 19941025, 23676907, 22513138, 23215237
- AMY2A: PMID 23185578, 20227065, 19850146, 22046375, 19756583, 19756583
- ARHGEF7: PMID 21700900, 20434503, 22217303, 23246459, 21631358, 22687552
- ASRGL1: PMID 24084035, 24340011, 21839769, 24507248, 24508920, 22326821
- ATP1B1 (ATPase Na+/K+ transporting subunit beta 1): PMID 20036671, 21289025, 20545845, 20202763, 23528953, 24753494
- ATP8A2: PMID 22158874, 23855774, 23452244, 20200052, 22861657, 20061477
- AURKB (aurora kinase B): PMID 22970759, 21205799, 24509848, 24509848, 23552399, 23262141
- B3GAT1: PMID 24723043, 19826404, 22669261, 24352591, 21784847, 23000574
- BBS9: PMID 22688244, 22018736, 21898809, 20412957, 22239659, 23271422
- BCL2: PMID 24746483, 23922174, 24940902, 23612001, 23068138, 24708979
- CALCR (calcitonin receptor): PMID 23505146, 21075854, 21471007, 21263072, 19959473, 20067767
- CANX: PMID 20713018, 24769397, 23650557, 21471007, 23578725, 24910992
- CASP3 (caspase 3): PMID 24940902, 23612001, 22248092, 22771925, 23831383, 24274552
- CASP8: PMID 22653662, 20092988, 23086645, 23618270, 21941373, 21113146
- CASP9: PMID 20092988, 21820868, 24506418, 24556116, 24758086, 23200838
- CD209: PMID 23103377, 21650186, 22331432, 20480216, 22366522, 23158834
- CD22: PMID 22827531, 21178016, 20227905, 20181615, 23722906, 21756025
- CD4: PMID 20616231, 22700505, 24000594, 24965454, 20610714, 23658524
- CD40: PMID 21439398, 20473522, 24316254, 23079132, 23032163, 23000254
- CD44: PMID 22201835, 24398134, 19931103, 22829051, 24371066, 24614953
- CD53: PMID 23204167, 23249887, 21450906, 23659996, 20007271, 20072622
- CD83: PMID 23078080, 21255695, 23032163, 22675251, 20044576, 23246902
- CD86: PMID 21549827, 21439398, 20473522, 24316254, 21255695, 23079132
- CD8A: PMID 23562637, 22700505, 24884568, 21328972, 20545201, 22667143
- CDCA7L: PMID 24043771, 23610394, 22123080, 25000981, 25000981, 23668542
- CDH2: PMID 24942546, 24681004, 22109513, 24321491, 24321491, 22034928
- CEACAM3: PMID 24393859, 24643042, 22439797, 20395854, 21823122, 21823122
- CHIA: PMID 20656858, 21897030, 20920218, 23023416, 21736263, 23558346
- CSF2: PMID 23411217, 21801300, 19770004, 20347925, 21937031, 24266377
- CSF3: PMID 18955322, 18955322, 21799689, 22024029, 23475720, 21059878
- CSH1: PMID 21875616, 24916661, 23221622, 24605656, 22001280, 23442645
- CSN2: PMID 22484166, 24612801, 24632517, 21469647, 24859830, 24691283
- CSPG4 (chondroitin sulfate proteoglycan 4): PMID 24664200, 21345936, 21081100, 21081100, 20479255, 23354723
- CTSA (cathepsin A): PMID 20213680, 22298424, 24165035, 21965662, 21149694, 20301184
- CXCL12: PMID 21634378, 22146406, 21463892, 21832165, 21572110, 22492017
- CXXC1: PMID 24059447, 23261880, 24983859, 24065177, 22050637, 20504072
- CYCS: PMID 22771925, 23880928, 23831383, 20092988, 23391903, 24702929
- CYLD: PMID 23097225, 23006551, 22818024, 23544652, 24528758, 20923217
- CYP2C8: PMID 21757329, 23618309, 23424205, 22870820, 22305191, 22305191
- DAG1 (dystroglycan 1): PMID 23115008, 24132234, 20507986, 22522420, 20507882, 22458537
- DCLK2: PMID 20816480, 24244290, 21169367, 21330365, 20431350, 19917667
- DCLK3: PMID 24212951, 25068517, 24616167, 24368301, 23882266, 23727341
- DCN: PMID 23852147, 25022802, 20707770, 20707770, 20566484, 23246088
- DDR2: PMID 21723265, 20467666, 24891445, 24628400, 23973987, 23829710
- DECR1: PMID 23497367, 24447977, 24365146, 20955078, 22817987, 25000398
- DNMT1: PMID 22609927, 23243307, 20631884, 23685781, 23204457, 21468381
- DSC2: PMID 23768575, 23482316, 23987409, 24963826, 20690651, 23399430
- EFEMP2: PMID 23476918, 21723612, 20152153, 24684138, 22236774, 23554874
- EGF: PMID 20210443, 20129085, 20128009, 22681552, 21429221, 23322067
- EGFR: PMID 22830976, 24308457, 23072501, 25101077, 25007177, 23589287
- EMCN: PMID 20861247, 24842517, 20726801, 21715110, 21612441, 21692080
- EPHB2 (EPH receptor B2): PMID 21094672, 22921303, 24309234, 21784847, 23000254, 21078982
- ERBB2: PMID 22787229, 22449996, 20863314, 21602213, 23022352, 24612801
- ERVW-1: PMID 21957147, 21909262, 23480609, 21613396, 22547820, 20534513
- ESR2: PMID 19913940, 22547317, 20204678, 20482553, 20378551, 20668243
- ETFB: PMID 22032302, 22873100, 22873100, 24778281, 22180206, 21740504
- F3: PMID 23584042, 24285223, 21663560, 22691915, 22838182, 21665994
- F9: PMID 22393937, 24708964, 20487271, 20363356, 23335368, 22205989
- FEZF1: PMID 23140396, 20816474, 24262656, 21965662, 20412957, 20209506
- FGF13: PMID 20129085, 24035513, 24035513, 21855606, 21855606, 22294265
- FLT4 (fms related receptor tyrosine kinase 4): PMID 23987389, 21632118, 23959107, 24469965, 21055951, 21343305
- FN1: PMID 21094672, 23512309, 23427003, 21805863, 21805863, 20573953
- FOXP3: PMID 23933930, 24190620, 21963624, 24296433, 21524666, 22117839
- FUT4: PMID 23088960, 23115267, 21945438, 22909383, 22909383, 23937592
- GBE1: PMID 21888377, 21081110, 23056054, 21097495, 21097495, 21097495
- GCG: PMID 24528735, 20463424, 20463424, 24389593, 23616560, 23616560
- GCK: PMID 22455307, 24254641, 24393138, 24733910, 21133419, 24903424
- GLI2: PMID 22500548, 21873161, 22584829, 24731418, 21787425, 24344650
- GNE: PMID 21305673, 23218314, 22830978, 23600390, 22253810, 23122659
- GP6: PMID 21552524, 21552524, 22537809, 23341451, 21195444, 24051301
- GPX1: PMID 23044102, 20085890, 23228256, 21227922, 23509024, 24274552
- GTF2A1L: PMID 23544652, 21798726, 24528758, 21945678, 24868879, 22690829
- HADHA: PMID 22064534, 21424616, 22575017, 24486647, 21488041, 22706847
- HBB: PMID 20439919, 22675393, 22739004, 22198725, 21330297, 22967096
- HFE: PMID 24122375, 24062455, 21625510, 20506485, 20506485, 22053055
- HP: PMID 21692080, 21214223, 21538882, 22900934, 22352780, 21338062
- HPD: PMID 24049182, 22150318, 21534969, 24024676, 24467287, 22247248
- ICAM1: PMID 21757156, 20646933, 23044150, 23044150, 20072622, 24348690
- IFNG: PMID 23489083, 20635790, 23587997, 20536725, 20415471, 21362276
- IL10: PMID 22562469, 19708002, 21549827, 22331432, 22331432, 20362278
- IL12B: PMID 21370880, 24205278, 23567825, 20032467, 22389743, 22748053
- IL1B: PMID 20362278, 23236833, 20028812, 20434503, 20471126, 20197785
- IL2: PMID 24060279, 23768595, 19708002, 22982393, 23375801, 24708961
- IL27: PMID 22562469, 22195749, 22195749, 20886035, 22682288, 24296407
- IL2RA: PMID 20631884, 24190620, 23685781, 23552399, 21963624, 22257732
- IL36G: PMID 20886035, 21102427, 21612588, 21053369, 24252697, 22226452
- IL4: PMID 25037328, 23493252, 23587997, 21767596, 24320227, 24418339
- IL5 (interleukin 5): PMID 22489616, 21481328, 21767596, 21767596, 22289731, 21658311
- IL6: PMID 23091130, 21619635, 23184124, 23232670, 23618257, 23411217
- INS: PMID 20200279, 22632037, 21542583, 23562637, 21553283, 24947385
- IRF6: PMID 24690675, 21733976, 19888673, 22806024, 24818921, 21660148
- ISYNA1: PMID 24747687, 22508065, 21976706, 22710292, 20138259, 23905651
- ITIH4: PMID 20842142, 24097413, 22032696, 21325411, 20616231, 22607556
- KNG1: PMID 22352780, 21467232, 22830978, 21751362, 23640941, 23640941
- KRT10: PMID 21762219, 20732455, 22942643, 23616370, 24333252, 21920023
- KRT6B: PMID 22585055, 23526252, 23506468, 24663085, 24719335, 24310166
- LARGE1 (LARGE xylosyl- and glucuronyltransferase 1): PMID 24132234, 22458537, 21460210, 22238358, 23125099, 21930648
- LCN1: PMID 24791500, 23240683, 23240683, 23965285, 20665017, 20920218
- LDHA: PMID 22178277, 20933073, 24088791, 22931647, 20887211, 23748010
- LGALS2: PMID 21070836, 21094672, 22549776, 22885023, 22827322, 22072785
- LGALS8: PMID 20816220, 22877213, 21288902, 22547138, 21127048, 20858220
- LTF: PMID 20723671, 24070904, 24519758, 20944405, 22632844, 20943674
- LYZ: PMID 21409227, 20369804, 22092261, 20057514, 22287515, 21381699
- MANBA: PMID 22371593, 24390577, 21919573, 22369051, 23965285, 24297170
- MAPK3: PMID 23950179, 23742126, 22131189, 23226337, 23226337, 23036813
- MGAT4B: PMID 23368525, 20816474, 22325877, 20524982, 20015870, 20015870
- MGAT5: PMID 22665489, 21167221, 23005037, 19846580, 23103836, 21078982
- MMEL1: PMID 21557965, 24900426, 24809621, 20452433, 22700726, 24723981
- MMP2: PMID 22707571, 20887714, 24689301, 23044150, 23226337, 22553751
- MMP9: PMID 19906446, 24065177, 23266733, 24689301, 20800577, 20800577
- MPO: PMID 20556950, 22790941, 23572548, 20621206, 22489616, 22248092
- MTR: PMID 20817872, 23555846, 24648292, 22455665, 23761899, 22943418
- MUC16: PMID 21622287, 22949880, 23889230, 23889230, 21351089, 22949868
- MUC5AC: PMID 21784171, 23493619, 20953890, 23832516, 22439797, 20395854
- NCAM1: PMID 21903634, 20479255, 21890892, 22681552, 24993945, 24993945
- NDST1: PMID 23658519, 21172016, 23140549, 21454625, 20408998, 23940657
- NDUFA2: PMID 23372571, 22974465, 22521964, 20811073, 19961239, 21660935
- NELFCD: PMID 24020458, 19939464, 21400496, 20942772, 20036803, 20101628
- NFKB1: PMID 20138259, 20126979, 24689301, 20802825, 20072622, 20547742
- NFKB2: PMID 19885842, 23000254, 21598417, 23226337, 23262141, 21480413
- NLK: PMID 23380706, 21651500, 21148694, 24222498, 24146880, 23633946
- OPTN: PMID 21228430, 23232670, 21949078, 24302767, 21549827, 22135470
- OS9: PMID 24899641, 24795221, 21917589, 22516478, 21723917, 21172656
- PCNA (proliferating cell nuclear antigen): PMID 23737842, 20887714, 19669955, 20066520, 24939886, 23668016
- PGP (phosphoglycolate phosphatase): PMID 22871963, 24156443, 21217100, 22975494, 21109986, 21334742
- PHETA1: PMID 20112238, 22766036, 22252355, 23848942, 23515428, 20571035
- PI3: PMID 22960211, 22055818, 22483338, 23993446, 20418045, 22230711
- PLCB4: PMID 21876827, 21263072, 19959473, 21383180, 21799265, 21392166
- PLXNA3: PMID 22391735, 23494214, 22692238, 24999928, 20034573, 20680262
- POLD4: PMID 24758086, 22521964, 22038771, 22159604, 19843098, 20681668
- POMGNT2: PMID 22737159, 23457585, 23922982, 23175743, 21170308, 20333251
- PPARG: PMID 23190312, 22207390, 23829188, 21244745, 23737842, 20433828
- PRDX2: PMID 21219866, 21604047, 22742494, 22475157, 23924276, 23029132
- PRF1: PMID 23274141, 22326627, 24663085, 24862282, 24299844, 21778950
- PRSS3: PMID 21653661, 22744980, 21391724, 23937592, 20800224, 22171320
- PSMA1: PMID 20363356, 22472640, 20581662, 24750917, 22446377, 20491645
- PSMA7: PMID 23044138, 22567888, 23544444, 23544569, 23790872, 22935693
- PTPRC: PMID 23742724, 22114560, 23065155, 22288421, 23262141, 23262141
- RHO: PMID 22553684, 24298342, 24196967, 23109832, 23550271, 24558482
- RNASEH2A: PMID 22024029, 23435630, 21476604, 24465697, 19576750, 22385890
- ROS1: PMID 25037389, 24296436, 24506418, 24367694, 24858535, 23303302
- SDC1: PMID 21062643, 21062643, 20564024, 20565253, 20565253, 23144627
- SELE: PMID 20816161, 20540094, 20452433, 21546828, 24688092, 20439727
- SELL: PMID 20469932, 22288521, 20467251, 20452433, 21327939, 22700726
- SERPINA1: PMID 23036927, 23065139, 20929857, 23668542, 21502532, 21502532
- SERPINB2 (serpin family B member 2): PMID 23702291, 23702291, 21387013, 22178065, 22178065, 22078533
- SFTPD: PMID 19880212, 21489996, 21489996, 21489996, 20591072, 22851708
- SLC17A5: PMID 24412379, 21415835, 24187832, 24060681, 23668016, 22326821
- SLC25A16: PMID 25037362, 23637884, 19851846, 20566038, 22300392, 23141807
- SLC25A20: PMID 25020059, 19444518, 21121343, 22720422, 20467237, 22165244
- SLC7A1: PMID 23639581, 24754165, 22789406, 23883580, 22944432, 21711114
- SNAI1: PMID 21805863, 22877213, 21392166, 22525501, 22447730, 23939675
- SOD1: PMID 24311873, 22137036, 23402398, 23544552, 23639581, 22268034
- ST3GAL4: PMID 20213314, 20383541, 22719879, 23160308, 20162350, 22700726
- STAT3: PMID 21305673, 22552778, 22238358, 24169805, 21333724, 21333724
- TAOK1: PMID 24942990, 24335363, 23068138, 20393026, 22024029, 22145773
- TBX1: PMID 24963826, 20690651, 23987320, 23218236, 23121965, 24696548
- THBS1: PMID 21816168, 20863318, 21365323, 24528714, 21311112, 22352984
- THOC1: PMID 24680506, 24398134, 20335434, 23499529, 21575986, 22331282
- TLR2: PMID 23170998, 21068144, 19769970, 21512004, 20566854, 23250948
- TLR4: PMID 20541583, 20593260, 23304212, 23372571, 24418335, 23194516
- TLR5: PMID 21628521, 22173220, 24841205, 24841205, 20145095, 20471126
- TM9SF1: PMID 24050758, 22654279, 20657665, 20729069, 20622017, 20622017
- TNF: PMID 22562469, 19708002, 20117815, 24797875, 20942772, 23006515
- TP53: PMID 23068138, 23270833, 19767060, 24506418, 22921303, 23180219
- TRAPPC9 (trafficking protein particle complex subunit 9): PMID 24623697, 21840970, 19888673, 24745896, 24338886, 21764418
- TRIP10 (thyroid hormone receptor interactor 10): PMID 21949236, 20479255, 24993945, 21131353, 21131353, 22579717
- USO1: PMID 22960211, 23500958, 23978662, 23537797, 24379273, 24379273
- UST: PMID 23835156, 20554947, 24652287, 24652287, 20118238, 20118238
- VEGFA: PMID 22207390, 22146406, 22941907, 23550271, 22553751, 23959107
- VWF (von Willebrand factor): PMID 19874459, 24335029, 24404057, 23335368, 20418283, 23058466
